Gene list: Oxidative phosphorylation
Species: Homo sapiens
Database: Harmonizome dataset WikiPathways Pathways 2024
Description: The phosphorylation of ADP to ATP that accompanies the oxidation of a metabolite through the operation of the respiratory chain. Oxidation of compounds establishes a proton gradient across the membrane, providing the energy for ATP synthesis. (Gene Ontology, GO_0006119)
Link: https://www.wikipathways.org/pathways/WP623.html
Set type: pathway
Association: protein-pathway associations from curated pathways
Measurement: association by literature curation

Genes (60):
ATP5F1D, MT-ND3, NDUFV2, NDUFB2, NDUFB5, NDUFC1, NDUFC2, ATP5F1E, NDUFAB1, MT-ND6, MT-ND2, NDUFA3, ATP5MF, NDUFB8, ATP5PD, NDUFA7, NDUFB6, NDUFA8, NDUFA10, ATP5PF, NDUFA6, MT-ND1, NDUFS8, MT-ND4, NDUFA9,
ATP5MC2, NDUFA5, ATP6AP2, NDUFS4, NDUFS1, ATP5MG, NDUFB10, MT-ND4L, DMAC2L, ATP5PB, NDUFB4, NDUFS7, ATP5F1B, COXFA4L2, NDUFB7, ATP6AP1, ATP5F1A, GZMB, NDUFV3, ATP5MC1, NDUFA2, NDUFV1, NDUFB9, NDUFS3, NDUFS5,
COXFA4, ATP5MC3, NDUFS2, MT-ATP6, MT-ND5, ATP5ME, NDUFB1, NDUFS6, ATP5PO, NDUFA11
